# acetylcholine receptor activity

Organism: Rattus norvegicus
Source: Gene Ontology annotations
Aspect: molecular function
Evidence codes: IBA biological aspect of ancestor; IDA direct assay; IEA electronic annotation; ISO sequence orthology

Combining with an acetylcholine receptor ligand and transmitting the signal from one side of the membrane to the other to initiate a change in cell activity.

Genes annotated directly (9):
- Anxa9 (annexin A9): enables, IEA; ISO
- Chrna1 (cholinergic receptor nicotinic alpha 1 subunit): contributes to, IBA; IEA; ISO
- Chrna2 (cholinergic receptor nicotinic alpha 2 subunit): contributes to, IBA | enables, IEA; ISO
- Chrna3 (cholinergic receptor nicotinic alpha 3 subunit): enables, IDA PMID:2444984; ISO
- Chrna4 (cholinergic receptor nicotinic alpha 4 subunit): contributes to, IBA; ISO | enables, ISO
- Chrna5 (cholinergic receptor nicotinic alpha 5 subunit): contributes to, IBA | enables, ISO
- Chrna6 (cholinergic receptor nicotinic alpha 6 subunit): contributes to, IBA
- Chrnb1 (cholinergic receptor nicotinic beta 1 subunit): contributes to, IEA; ISO
- Chrnb3 (cholinergic receptor nicotinic beta 3 subunit): contributes to, IBA

Genes annotated directly: enables, ISO (4):
- Chrna7 (cholinergic receptor nicotinic alpha 7 subunit)
- Chrnb2 (cholinergic receptor nicotinic beta 2 subunit)
- Chrnb4 (cholinergic receptor nicotinic beta 4 subunit)
- Chrne (cholinergic receptor nicotinic epsilon subunit)

Further genes annotated to more specific terms (5):
- Chrm1 (cholinergic receptor, muscarinic 1)
- Chrm2 (cholinergic receptor, muscarinic 2)
- Chrm3 (cholinergic receptor, muscarinic 3)
- Chrm4 (cholinergic receptor, muscarinic 4)
- Chrm5 (cholinergic receptor, muscarinic 5)

Identifier: GO:0015464
Parent terms: is a transmembrane signaling receptor activity; is a postsynaptic neurotransmitter receptor activity
Child terms with annotated genes: G protein-coupled acetylcholine receptor activity (5)
